# Neurological Disability

Organism: Homo sapiens
Source: Harmonizome dataset DisGeNET Gene-Phenotype Associations
Set type: phenotype
Association: gene-phenotype associations curated from genetic association studies
Measurement: genetic association by data aggregation from genome-wide association and other genetic association studies

Genes (17):
AQP4, C5AR1, CBLIF, CCR2, CHMP1B, CTSC, ICAM1, IL10, IL17A, IL23A, IL4, IL6, MBP, MECP2, MOG, OPA1, TWNK

Link: https://www.disgenet.org/browser/0/1/0/C0848771
